# Acquired partial lipodystrophy

Organism: Homo sapiens
Source: DisGeNET, all sources
Class: Disease or Syndrome

Score 0.3 or more (1):
- LMNB2 (lamin B2)

Score below 0.1, mostly text-mined (6):
AGL, CASR, LEP, LMNA, LMNB1, REEP1

UMLS: C0220989
